Organism: Homo sapiens
Source: DSigDB
Evidence: ChEMBL activity

Targets (1):
- ALDH1A1 (aldehyde dehydrogenase 1 family member A1): Potency 19952.6 nM

Compound: BENZYL ACETATE
